extracellular matrix part
Homo sapiens, Harmonizome dataset COMPARTMENTS Text-mining Protein Localization Evidence Scores

Any constituent part of the extracellular matrix, the structure lying external to one or more cells, which provides structural support for cells or tissues; may be completely external to the cell (as in animals) or be part of the cell (as often seen in plants). (Gene Ontology, GO_0044420)

Set type: cellular component
Association: protein-cellular component associations from automated text-mining of biomedical literature
Measurement: association by text-mining

Genes (1652):
FN1, BGLAP, TGFB1, MMP2, ACAN, ALPL, ALPG, ALPP, MMP1, COL1A2, MMP9, TIMP1, DCN, MMP13, COL1A1, SPP1, BMP2, ALB, CCN2, MMP3, TIMP2, TNC, SOX9, FGF2, FBN1,
CD44, COL2A1, VWF, NID1, PTH, RUNX2, COL7A1, SEBOX, BGN, LAMB2, LOX, ELN, MMP14, IBSP, IGF1, SPARC, TTR, IL1B, ITGA2, ACE, TNF, COL4A3, COL18A1, SMAD2, INS,
VCAN, COL17A1, COL3A1, SERPINH1, GP6, CD79A, COMP, IAPP, COL4A5, VEGFA, MMP8, PLG, TNFRSF11B, CD34, BMP7, TGFB3, FMOD, MMP7, SMAD3, SP7, CCL2, F8, IL6, COL10A1, SDC2,
TGFB2, LUM, SELP, PLAU, F3, COL4A1, TIMP3, HBA2, HBA1, CD68, IVD, SERPINE1, CD4, CTSK, ITGA2B, PDGFB, CDH1, ACHE, PCNA, ACP3, FGF1, B2M, COL6A1, LYZ, COL4A4,
IHH, SMAD7, DDR2, PRNP, COL5A1, DAG1, FBLN5, AKT1, DDR1, FBN2, ICAM1, APOE, EDA, CSN1S1, F2R, ADAMTS4, HPSE, IL1A, ADAMTS5, ITGA6, MMP12, THBS1, COL11A1, PPBP, SAA1,
ITGB1, RARA, BMP1, APCS, PTHLH, COL6A3, MFAP2, LAMA2, LAMB3, PLAT, LAMC2, PF4, TSPO, ABCC6, MPO, COL11A2, COL11A2P1, NOS3, PTGS2, FGF7, F2, ELANE, PEPD, THY1, JUN,
COL9A2, SRC, MUL1, ADAMTS3, TNFSF11, MATN1, BMP4, PCLAF, COL9A1, COL6A2, COL5A2, VCAM1, NPHS1, CRP, SOD2, FBLN2, CXCL12, ITGA5, DSPP, CALCA, IL10, FTH1, TGFBR2, GDF5, TIMP4,
COL9A3, COL4A2, VCL, FTL, SERPINC1, ITGA1, NGF, PRG4, CTSS, IL17A, CD36, NID2, COL14A1, SOST, FBLN1, LEP, PPARG, CTSB, LGALS3, KERA, ITGB3, NPPA, PLOD2, REN, P3H1,
LOXL1, ESR1, EDN1, TNMD, SFTPD, LTBP1, GOT1, TF, MBL2, LAMA5, GOT2, BMP6, MEOX2, COL4A6, GJA1, MET, MGP, HGF, AAAS, CRTAP, FOXP3, IL4, GLB1, ANGPT1, LTBP2,
ACTB, ITGA3, CST3, MMP25, EFEMP2, CAT, CXCL8, MRC2, ITGB4, ACTG1, CASP3, THBS2, TNXA, TNXB, ITGA4, S100A4, CMA1, LAMC1, EMILIN1, BCHE, TP53, HPX, CSF2, EGFR, SAA2,
VDR, FLT1, FOS, IVL, KNG1, AKR1B1, HSPG2, TGFBI, COLQ, IGFBP3, ITGAM, SMAD4, PXN, LTBP3, IL1RN, PLCG2, GDF6, CCR2, SYK, SOX5, TGFBR1, PTGS1, LOXL2, MMP10, NR3C2,
ILK, SOX6, GAPDH, HAPLN1, RAC3, SDC1, MAPK8, KRT14, RAC1, MFAP5, CDH2, COL8A1, ESAM, DNTT, NPHS2, MAPK3, MATN3, AMELX, AGTR1, AFP, TNFRSF1B, AMELY, NOG, GFAP, OSM,
FLG, CSN2, FCN2, ANXA5, KDR, EDNRA, MATK, TJP1, LAMA4, CCL3, IGKV1-17, CTSL, AGER, SRY, STAT3, HBEGF, NOTCH1, LAX1, RPSA, TBXAS1, COL8A2, C3, COL13A1, VEGFC, CTSG,
SCARB2, KRT19, HIF1A, TBXA2R, PGF, OGN, POSTN, MMP16, BMP3, MAPK14, DMD, MGAM, LALBA, C1S, FRAS1, CCND1, SCARB1, LDLR, B3GAT1, LAMA1, CTSD, GDF7, TINAG, GCG, CHAD,
AGT, DKK1, SLC1A2, CD40LG, MATN2, PLOD1, CD151, CDH5, ITGAV, PTGDS, PRTN3, F12, SERPINF2, ADAMTS13, ENO2, FREM1, SELE, LTF, IL13, GGT1, DECR1, ACE2, PLCL1, LYVE1, HAS2,
GPX1, CXCL1, TG, ADAMTS1, LAMA3, TGM2, OPTC, GGT2P, PLA2G1B, MCAM, APP, NCAM1, PRELP, IL2, MMP11, HRAS, PLOD3, ERBB2, C1R, APOA1, ITM2B, FBL, IGF2, MMP19, ANGPT2,
COL12A1, TLR4, SFTPC, VASP, TAGLN, FREM2, RPS19, TAC1, PCOLCE, LOXL3, BSG, KRT3, FGFR3, GPX4, MMD, DPYD, DPT, DLX5, GPX5, GSN, FBXL20, PTH1R, BCAM, KRT18, OCLN,
JAK2, MB, CCN1, FGFR1, PPIB, SHBG, COL15A1, KRT10, SLC6A4, PTGIR, PHYH, FBN3, FKTN, MYH11, CHI3L1, RECK, MAPT, PDGFRB, KLK3, RDH11, MPV17, THPO, MTOR, PROM1, LAIR1,
LGALS1, ITGB2, SHH, FGFR2, AHSG, CCL5, MUC1, FURIN, ADRA1D, ACTA1, F5, C5AR1, ETS1, PTCH1, SLC45A2, ITGB8, DPP4, FCN3, HLA-C, C1QA, CDC42, MYOD1, MMP26, EGR1, GRB2,
FKBP10, SDC4, WT1, HMOX1, DNAH8, NES, NOTCH4, CNMD, MIA, ITGAL, FGF23, HMGB1, CYP2E1, NOTCH3, MEPE, THBD, CTHRC1, CCN3, MUSK, TNFRSF1A, COL19A1, IGFBP5, KRT12, SERPINB1, NPS,
MSTN, RXFP1, ECM1, LOXL4, SLC1A3, MASP1, CXCL10, ZNF469, KRT8, MSX2, ITGB6, CDH11, MASP2, SMTN, CD40, PGR, ADM, PDPN, BDNF, PRL, MME, LTBP4, P4HB, JAG1, IGF1R,
CD9, LAIR2, CCL13, KLKB1, ASPN, BAX, NOX4, NGFR, FBLL1, HRH2, SCX, P4HA1, MYOG, TAP1, NANOG, VSX1, STAT6, LRP2, POMC, NPPB, CFHR5, BCAN, LAP3, LRP5, IDO1,
ITGA7, TSKU, TLR2, ADIPOQ, ITGB7, SELL, COL5A3, F9, RNASEH2A, EFEMP1, LAMB1, LMX1B, SP1, CADM1, MBTPS1, CALD1, GSTA3, IFNA1, DSP, F7, GUSB, PTGES, WNT5A, MBP, CXCR4,
GSTA2, ROCK1, FREM3, CLEC1B, PTGER4, MYLK, CFP, FRZB, COL25A1, KRT7, EPYC, SEMA3A, PAX7, TTN, GSTA4, FCN1, GDNF, APOC2, GSTA1, CXCR3, CD47, RETN, SERPINA1, WNT3A, SLC2A1,
CCR1, COL27A1, CD63, HSPA4, HTT, NPR1, IGHV3-30, SDC3, CALCR, CCR5, SYP, FCGR2A, PTEN, FST, CFH, GUCY2C, RNASE3, CILP, POMGNT1, SLC6A1, CAV1, VEGFB, HTRA1, IGFBP1, PRSS1,
ROCK1P1, RLN1, CXCL5, FAP, COX5A, UTS2, FANCL, UTRN, EIF2AK3, ADGRG1, S100A9, MYOCD, GP9, PREP, CXCR2, GP1BA, TERT, MUC5B, TBX21, SST, NOS2, LARP6, HNF4A, MMP28, VIP,
AMBN, P4HA2, CCL4, SYNPO, ZHX2, TRIAP1, EMILIN2, STAT1, SLC25A16, IRS1, GJB6, CCL18, RETNLB, CCL11, PTN, IL32, CDKN2A, GATA4, PROS1, MFAP4, LEPR, AMTN, TGM4, PIK3C2A, TBX1,
PRIMA1, PTPN11, GREM2, AR, SMAD5, ANG, ENG, CP, ADAMTS2, ESR2, KRT5, NCAN, FASLG, UMOD, CDKN1A, MATN4, SCGB1A1, FGF10, LPA, MMP15, AMBP, MCM8, NR3C1, GAS6, CD69,
CTSC, HMGA2, CYP11B2, MDK, MIR21, CALM1, POMT1, COCH, NT5E, IFITM5, PAX1, CLDN1, CALM2, COL6A5, CSTB, KRT15, CD86, ENAM, PTPRO, CALM3, MBTPS2, IL11, MIF, TFG, APOB,
PDE5A, KIR2DL2, MKI67, TLL1, CD2AP, HACD1, ZNF384, PSMC6, CA2, HLA-DRB1, CLDN7, NPPC, CFB, INSR, GPI, HAVCR1, MRC1, ADAMTS10, OMD, DSG3, CR1, CTRL, FCGR2B, DSG1, CCN4,
PROX1, CEMP1, FGF9, CFD, CABIN1, MAP2K3, ABCG2, DES, CALR, APOA2, HAPLN4, NF1, FLNA, THUMPD1, AOC2, IL3, REG1A, PI3, CLEC4D, SERPINF1, HPR, PMEL, CSF1R, LATS1, SFN,
COL24A1, CCN6, GRHL1, HGD, GLI1, LPL, PHEX, CCL20, TYMP, C1QBP, TPM1, FUT4, ID1, SIRT1, TNR, TWIST1, FGF4, FYN, LYN, NAMPT, IFNA2, PTK2, CRYAB, THBS4, NRP1,
CD163, HSD3B1, IGFBP7, CREB1, MGAT4C, AEBP1, HAS1, IL18, PDGFC, LCN2, IGFBP2, ARG1, EFS, GNRH1, CHRD, RICTOR, ALOX5, PDGFRA, KHDRBS3, NELFCD, ITGA10, SOCS3, CD80, PRDM5, F2RL1,
MAG, HSD11B2, ICAM2, NFKBIA, F13A1, TH, ADAMTS14, SLC1A6, GH1, TSHR, SRF, GAST, HLA-DRB4, TGM1, ANGPTL4, CNR1, P2RX1, HAND2, XYLT1, SFRP1, ADAMTS12, SLPI, CBS, FOXF1, DNM2,
ACTA2, PAX2, GDF10, HEBP1, ANXA2, FKRP, AQP4, CYP2B6, CD19, DUOX1, TFRC, PNN, TMSB4X, KRT13, TP63, SRRM2, IGLV7-43, APOH, PKD1, DCLK3, RAPSN, PARP1, NTN1, BTK, OPLAH,
GREM1, CLDN5, MMP17, HDAC9, LCP2, CXCL13, PLA2G4A, HMGCR, HOXD3, MGAT5, SMAD6, OLR1, ODAM, FGF18, NTN4, CREB3L2, SERPINA4, SMOC1, DST, ADCY2, COL22A1, PDXK, FANCB, DUOX2, LAMC3,
EPHB4, HAS3, ITGA11, CHGA, KLF4, ADAM10, LPP, NPY, IL5, MIB1, PPARA, CCL7, JUND, ABCB4, PAX6, PDGFD, MYH6, PRSS3, KRT4, NFAT5, AREG, ENO1, CCR7, CD55, F10,
PKM, BMP5, NCF1, CEBPB, AZU1, TFPI, FOSL1, TIE1, KITLG, PDE9A, KLF6, MSX1, TSLP, MLX, HLA-DQB3, PTPN12, SOD3, WNT10B, PHF6, FSTL1, OAT, MSMB, CST4, TAT, GSK3B,
TRIM37, SAA4, PCOLCE2, DLK1, MYH9, CYBA, ATP6AP2, HP, NRAS, XYLT2, CLDN11, IL2RA, CXCL2, ZEB1, CCL19, COLEC10, ARHGEF1, P3H2, GPC1, FABP4, CD5, IFNB1, EFNB2, PTPRD, OTOL1,
C1QTNF5, RPS6KB1, ANXA7, TINAGL1, IL6R, GRP, KRT1, ALK, LEF1, MYF5, MYD88, CYP1A1, VIL1, TNS1, SMURF2, MMRN1, LORICRIN, XPNPEP1, COLGALT1, CAST, SLC1A7, CTTN, CSN3, CHAT, KRAS,
CSF1, EFNB1, MPL, KLK1, CDK2, WNT1, PLA2G2A, AOC3, PTPRC, CYP3A4, TYRO3, NAAA, TNFRSF12A, DLL1, BLMH, TNNT2, CXCR1, NTF3, GDF2, C1QC, HLA-G, PDGFA, CDKN1B, JAK1, IRF6,
KRT16, FBRS, GNAS, PLCG1, KL, FGF5, CXCL9, HEY1, ADAM17, HSPD1, JMJD6, MYOC, PEAR1, MPIG6B, MRAP, SOX2, IL1R1, NELL1, HPN, POU2F3, ADA, LTA, TLR9, TMTC1, CARD17P,
BCL2, MNX1, CREB3L1, PYCR1, MLANA, IFITM2, PTPN3, CLEC2A, MMP20, MFAP1, MKX, TECTB, ALCAM, REG3A, TNFSF10, KLF10, COLEC12, PPP1R12A, TYR, BMPR2, GATA3, SRPX2, VWA2, RAP1B, DLL4,
HSP90AA1, MARK3, PABPN1, FLT4, KRT20, SRRM1, GRAP2, CDK4, NOX1, CCL21, CSNK2B, PNMA2, CD200, CA10, COLGALT2, CD58, RET, COLEC11, SLC26A2, CCR3, CSPG4, IL23A, ADIPOR1, FERMT1, ADAM15,
PTPRU, WARS1, ZEB2, SCGB1D1, MIA3, CX3CR1, ROCK2, SERPING1, AMH, HYAL2, ID2, SGCA, PSEN1, CCBE1, S100A8, PMP22, LPO, CSH2, NPNT, GLI2, ANGPTL2, PPY, NFATC1, SAG, PAX3,
CDSN, CDIPT, CTSH, COL21A1, SPHK1, FLRT2, AGRN, CHST6, SFRP2, TUBA1B, YBX1, GPC3, MFGE8, FDCSP, ADAM12, NPHP1, CSTA, SOX17, ADAM9, ANPEP, TNFRSF18, ADAMTS9, CYGB, NAA50, ALOX12,
ACTN4, DSEL, TGFBR3, CBLN1, ADORA2A, CTF1, HPSE2, GLUL, CYP19A1, AVP, IL7, MYBL2, CTLA4, SPINT1, NCF1C, ERBB3, CASP8, HAND1, ACKR5, AQP5, HACL2, RUNX1, FOXC2, GHRL, ITGA9,
GPANK1, ZBTB16, GAP43, PRF1, CXCL16, TLR3, FGD1, C1QTNF1, TUFT1, CX3CL1, HRG, CXCL6, SIX1, EXT1, EPAS1, RFX5, PDE4A, AQP1, CD276, ST14, PGC, GFER, CRK, CCR6, VASH1,
VAV1, PDHX, WNT9A, SHC1, HLA-B, TUBA1A, NOVA2, ENPP1, DOK7, ODC1, SNCB, CNTF, GAL, CLU, PLN, RNASE1, AXL, RELN, FGFR4, FOXA2, RRAS, PROCR, CD81, CD99L2, HABP2,
PTPA, CHRFAM7A, GATA6, ANTXR2, SPP2, C5, TGFA, RFXANK, PRODH, MPZ, PTPRN2, CCM2, KRT17, AFF2, SERPINE2, CLEC12A, ATR, CALCRL, TXNL1, TNFSF13B, CERT1, TMEM51, ADAMTSL4, PYCR2, LMNA,
GSR, COMT, PYCR3, KLF5, NOTCH2, MAPK1, ATXN3, JUNB, MTHFR, CCL17, CXCL11, SLC23A2, B4GALT6, CRYAA, COL6A6, SEMA3C, SIX2, PPIG, PAGE1, CASP9, S100B, HCK, HEY2, CD109, ADAMTSL2,
GDF11, MCRIP2, BMP8B, GP2, ACYP2, SH3BP2, CSH1, ACYP1, BCL2L11, CCR4, KNTC1, EDNRB, COL16A1, MAP2K1, PLEK, THEMIS2, CD24, PTPN22, EPX, PTGIS, MRTFA, DSC3, PADI4, EGFL7, SMAD9,
SLC6A3, GZMB, ASB2, FSCN1, KLK8, CRIM1, CASR, SULT2A1, LAMP1, RALA, CILP2, NTS, CRNN, BOC, WNT7B, SLC6A2, CXCR5, A2M, SPON1, SFTPB, BMPR1A, NOTCH2NLA, ALX1, HLA-DRB5, PRND,
AATF, CNN1, TNNI3, ANXA1, PDLIM7, SOX10, WNT10A, CTNNB1, SIGLEC10, ADGRE5, EGFLAM, TMEFF2, NFE2L2, BTC, BCKDHA, CBLIF, RNGTT, FOSB, NPHP3, ATP12A, MARCHF7, SERPIND1, KIT, TLR1, ATP4A,
TENM1, YWHAQ, MIXL1, CAPNS1, KAT5, ANKH, PSMA7, SPOCK3, MAPK11, PRB3, KYNU, SGPL1, IDE, MYLK3, UCMA, FGF6, TRH, XDH, P2RX7, SERPINB2, BLOC1S6, CHI3L2, MECOM, TRPC3, HOXA3,
NRG1, ADRB1, PKD1P6, MDM2, SDF4, GJA5, C1QB, GPX3, PNISR, SNAI1, IGBP1, LCA10, CFAP74, THBS3, HMMR, PRX, SLC2A10, SFTPA1, SERPINB7, MMRN2, STAP2, SLC1A1, SRGN, USH2A, SPOCK2,
TNFRSF11A, AKT2, KLK11, G6PD, LGALS3BP, GPNMB, TWIST2, FGA, B4GALT7, LAMB4, NEUROG3, PAPLN, PAK1, GC, PARD6A, CPB2, GJB1, P4HA3, GHR, SELPLG, DMP1, PROS2P, SGK1, ABO, CHST5,
PLAUR, IL17RC, GFPT1, GPER1, MST1, PTAFR, GIN1, POMT2, HOXB3, MUC4, P4HTM, ANTXR1, AK7, ROBO2, TBX20, FPR2, PTGFR, CSK, BACE1, GGCX, GCFC2, EZR, CLEC3B, NT5C1A, EPHB1,
SHF, CD93, SEMA4D, ACVR1, IL22, CCN5, HAT1, HOXA11, HDAC2, THEM4, AHR, LGALS7, STAT4, GFRA1, ACVR1B, NLRP3, TRIM47, CTSA, AGTR2, BDKRB2, HDAC4, PTPRZ1, PTPN1, ARHGEF12, UBIAD1,
TRAF6, REL, GJC1, TYK2, RXRA, LPAR1, TECTA, TXN, PRSS21, HES5, BMX, ITIH4, VIM, ATF2, CTBS, ATF4, UBL7, AGPS, LRRC17, RAB42, EGFL6, CTSF, PLEC, PDC, MED10,
PDCL, DNAAF10, C12orf57, THAP2, OCIAD1, PERP, TRPC4AP, CA8, PINX1, USP2, PHGDH, RIMS1, MAMDC4, FNDC1, ACSL1, NPR2, KCNV2, LAD1, UST, USP1, CARD10, IL26, DGKQ, LSM4, PBK,
LSAMP, NR1D2, DPP6, CHST3, GSPT1, ENTPD3, CARD16, ZNF627, LST1, ENTPD8, H2BC15, CFC1, PRPF3, RPGR, CD82, POU2F1, PRPH2, MED28, DGKA, FYRD1, TNFAIP2, PKDCC, NR2E3, SRGAP2, SEPTIN4,
FSCN3, CGA, C6, KRT38, KHK, GJA8, ZFYVE9, UBR5, DDX6, CDK13, IL33R, TXNL4B, FA2H, SRM, ITM2C, C11orf58, KRTAP1-1, AGAP2, ABCA4, EPSTI1, SULF1, NCBP1, LACRT, ITM2A, ZNF135,
CRYM, DSC1, NLN, RPL23, TLL2, ITGBL1, CHRNE, RPIA, PKP1, ARHGEF11, SEPTIN7, ADAMTSL5, C2CD4B, MAFB, FSCN2, THOP1, RBP3, EBAG9, GUCA1A, MGAT3, PRAMEF12, ADAMTS17, BHLHE40, MUSTN1, LYPD3,
PFN4, BMP10, MFAP3, SMC3, EMCN, MIR100, PFN2, ENTPD1, MYOF, FRK, CNTN4, PFN1, SDK1, TNFAIP6, CNTN1, B3GALT6, SLURP1, WNT7A, SHOX2, GLIS2, CHRND, KCNJ10, SCP2, MRPS21, UCHL3,
RAN, EFNA3, RIN2, HCCAT5, ESRP1, SERPINB6, GPR83, PVALB, GNPDA1, TSPAN18, STK10, HHIPL2, AXIN2, CNDP1, CYP4A22, KIF5B, SAE1, SLC38A7, CTNNA3, SLC20A2, TWSG1, EFNA5, UAP1, DGKZ, IFI44L,
SCUBE1, PDE8A
